embryonic/larval tracheal transverse connective
Drosophila melanogaster, Alliance of Genome Resources curated wild-type expression

Embryonic/larval trachea that connects the dorsal and lateral trunks.

Identifier: FBbt:00000254
Synonyms: a and b branch; larval transverse connective; outer segmental trachea; ventral segmental trachea
Parent terms: is a embryonic/larval tracheal section; is a primary tracheal branch
Child terms with annotated genes: embryonic/larval tracheal transverse connective 4 (1); embryonic/larval tracheal transverse connective 5 (1)

Genes expressed here (17):
- peb (pebbled): (third instar larval stage, immunohistochemistry) PMID:20940225
- scb (scab): (embryonic stage 17, RNA in situ) PMID:9409675
- ppk7 (pickpocket 7): (embryonic stage 16, RNA in situ) PMID:12571352; (embryonic stage 17, RNA in situ) PMID:12571352
- ppk11 (pickpocket 11): (larval stage, in situ reporter) PMID:12571352; (embryonic stage 16, RNA in situ) PMID:12571352; 1 more
- btl (breathless): (third instar larval stage L2, in situ reporter) PMID:20940225; (late third instar larval stage, in situ reporter) PMID:20940225; 14 more
- stan (starry night): (embryonic stage 14, immunohistochemistry) PMID:19146847; (embryonic stage 15, immunohistochemistry) PMID:19146847; 1 more
- ppk28 (pickpocket 28): (embryonic stage 16, RNA in situ) PMID:12571352; (embryonic stage 17, RNA in situ) PMID:12571352
- CG42749 (uncharacterized protein): (embryonic stage 17, RNA in situ) PMID:24928808; (embryonic stage 16, RNA in situ) PMID:24928808; 1 more
- Nach (nach): (second instar larval stage, in situ reporter) PMID:24408434; (embryonic stage 16, RNA in situ) PMID:12571352; 2 more
- Vhl (von Hippel-Lindau): (embryonic stage 17, RNA in situ) PMID:10851083; (embryonic stage 16, RNA in situ) PMID:10851083
- Osi19 (Osiris 19): (embryonic stage 14, RNA in situ) PMID:29309404
- ppk19 (pickpocket 19): (embryonic stage 17, RNA in situ) PMID:12571352; (embryonic stage 16, RNA in situ) PMID:12571352
- Osi18 (Osiris 18): (embryonic stage 14, RNA in situ) PMID:29309404
- wdp (windpipe): (embryonic stage 16, RNA in situ) PMID:11804792; (embryonic stage 15, RNA in situ) PMID:11804792
- apn (apnoia): (embryonic stage 15, RNA in situ) PMID:30645584; (embryonic stage 16, RNA in situ) PMID:30645584; 2 more
- exp (expansion): (dorsal closure stage, immunohistochemistry) PMID:24973580; (dorsal closure stage, immunohistochemistry) PMID:25617778; 19 more
- ppk10 (pickpocket 10): (first instar larval stage, in situ reporter) PMID:12571352

Further genes annotated to more specific terms (1):
- bnl (branchless)
